histone H3K9 trimethyltransferase activity
Gallus gallus, Gene Ontology annotations

Catalysis of the reaction: L-lysyl9-[histone H3] + 3 S-adenosyl-L-methionine = 3 H+ + N6,N6,N6-trimethyl-L-lysyl9-[histone H3] + 3 S-adenosyl-L-homocysteine. This reaction is the successive addition of three methyl groups to the unmethylated lysine residue at position 9 of histone H3, producing histone H3K9me3.

Identifier: GO:0140949
Synonyms: histone H3K9 mono/di/trimethylase activity; histone H3K9 trimethylase activity; histone lysine N-trimethyltransferase activity (H3-K9 specific)
Parent terms: is a histone H3K9 methyltransferase activity
Aspect: molecular function
Evidence codes: IEA electronic annotation

Genes annotated directly (2):
- PRDM2 (PR/SET domain 2): enables, IEA
- SUV39H2 (suppressor of variegation 3-9 homolog 2): enables, IEA
